Organism: Homo sapiens
Source: Harmonizome dataset HMDB Metabolites of Enzymes
Set type: metabolite
Association: protein-metabolite associations by manual literature curation
Measurement: association by literature curation

Genes (34):
APOE, LIPA, MOGAT3, DGAT1, PNLIP, CPT1A, APOA5, LIPC, CEL, APOA4, LIPF, LIPE, LIPG, APOA1, APOC3, PNPLA4, APOB, DGAT2, MTTP, PNLIPRP2, MOGAT1, P4HB, PNLIPRP1, PNPLA3, CD36,
CES1, LPL, SLC27A1, CPT2, CETP, MGLL, PLB1, CPT1B, MOGAT2

Set: TG(20:1(11Z)/18:4(6Z,9Z,12Z,15Z)/20:1(11Z))
Link: http://www.hmdb.ca/metabolites/HMDB50756
